Gene list: oculomotor nucleus, main part
Species: Mus musculus (genes given as human orthologs)
Database: Harmonizome dataset Allen Brain Atlas Adult Mouse Brain Tissue Gene Expression Profiles
Set type: tissue
Association: gene-tissue associations by differential expression of gene across tissues
Measurement: gene expression by in situ hybridization

High expression (740):
TMEM179, CHDH, MAP1B, XCR1, LHX4, MCRIP1, POPDC1, PSMD1, CEP43, SUPV3L1, RIT2, SLC45A1, PSMB1, RCAN3, USF3, VPS26A, SLC17A8, NAP1L3, COQ6, SLC13A2, CPA5, NDUFC1, ATG5, ZNF665, MON1B,
KLF11, LOC728392, PHKG2, SLC5A7, SAR1B, TMEM185A, NDC80, SLC9B2, WDR75, KIF3A, ASPSCR1, PDE3A, OSBPL9, ACP6, DMP1, PUF60, RETREG2, GFRA1, TMEM126B, SNX6, CASP3, TANGO6, GALC, PLEKHG4, CD72,
TBCE, SLC16A5, EN1, STC2, AP2A1, POSTN, SPINDOC, CCDC184, EEF1A1, GOT1, PPARGC1B, HTR1A, RB1CC1, NCAPH2, KLC1, MRPL54, HECW1, APEH, ASCC1, CHPF2, PDCD2, LSR, DNTTIP1, BPNT1, COMMD2,
LRRC38, TSPAN12, XRCC3, ZFP2, PPTC7, RTF1, SLC22A23, FAM169A, CRYBA2, MAPK8IP1, HK1, APOO, DNAJA3, CCDC89, CAVIN3, TARDBP, DYNLT3, GGA2, FAM8A1, GHSR, BBS4, SEMA3D, ZNF454, SLC6A4, KCNK9,
COL4A2, COQ3, SLC4A3, SLC37A2, CCNE1, RBPJ, CHODL, RUFY1, WWP2, HEXD, TUBB3, KRTDAP, NUP214, ANO4, AKR1B1, PARG, COLGALT1, DISP2, MYOM3, SNRPN, AMTN, MTR, ZPR1, SIRT4, EYA1,
AGO2, SNRNP48, RAB11A, ATPSCKMT, ARHGEF6, POLL, PACRG, CASQ1, HSDL1, PPIF, ADAMTS10, AOC2, CFI, ACTL6A, CCDC66, ATPAF2, BRF2, PPP1R3F, GNS, PTBP2, FNDC10, AICDA, PLS1, N4BP3, ACLY,
SLC71A1, PSMA5, IPO8, ZCCHC17, SRSF10, GRSF1, NDUFC2, ASL, NOP56, ERH, WNT5A, SPACA9, LARP4, OSCP1, ANKLE2, DYNC2I1, MRPS15, LONP1, MANBA, BAP1, ATG9B, NME1, LDAH, SEC24A, ZFP3,
RPS17, TOM1L2, ARL2BP, MAP6, C16orf46, TSTD1, SYNJ2BP, TBCD, INHBB, JAK1, GPX5, TSPAN17, INTS2, METTL4, DUS2, SLC35F3, NOP10, POLRMT, LRRC8C, ZNF274, FAM3C, ZBTB2, ATG2A, CLASP2, DAP3,
UBAP1, COQ9, HPS1, SNX13, NCAPG, PPP1R10, PLEKHM3, TMEM33, MRPL48, TRAPPC11, CRKL, C18orf54, AP3B2, LNX1, GATAD1, AP3S2, M6PR, NPLOC4, SLC18A3, SPIN4, CPEB1, UBP1, SCOC, BICD1, PGK2,
GCH1, SPOPL, CDHR2, COPG2, HMBOX1, LANCL3, MADD, ZNF652, SUPT6H, PPP2R1A, CERT1, RPS24, AP3M1, MROH6, RAPGEF6, TMEM62, CDR2L, ZNF639, HACL2, TMX3, PPA2, WDR54, FH, PSME1, MXD1,
CACNG7, TARBP2, RTN4IP1, PPP1R3D, LRRC41, CLCN5, CUBN, COPS3, RET, SYNC, RNF170, RPS27A, KDM4D, PSEN1, ZBTB7B, CD99L2, DYNC1H1, PRSS56, BEGAIN, TLE2, AXDND1, ANTKMT, EFTUD2, VWA5B1, DNAJC1,
PATL2, WDR74, DTNA, SS18, RTRAF, TRIP11, HELT, ZMAT3, LRPAP1, COL4A1, PGAP6, C2CD2, LGALS3BP, CIAPIN1, ANKRD35, IER3IP1, CPSF1, RHOT1, SLC35A4, GYG1, GPR107, SOX15, ANTXR1, SUCLA2, SLC2A4,
ZNF804B, VAPB, AGTPBP1, ERAP1, RAB39B, CASC3, VPS36, UGDH, HDAC6, P4HTM, ZNF266, PDCD6, CACNG1, SNAPC1, ART3, DEGS1, ELAVL2, GLRX, ATR, SPAST, ARHGEF11, MORF4L2, RECQL5, PGRMC2, SPG11,
IPPK, PLA2G12A, ASNSD1, EXOC5, IFT88, TRMT112, ZNF76, USP8, FFAR2, RLIM, FREY1, PGAM1, NANOS2, SLC6A15, IREB2, CHD8, ATP6V1E1, ZNF688, MAP2K3, ETNK2, PPL, BNIPL, CACYBP, MED21, MRPL57,
ATF5, PDE7A, PUS10, CPT1A, TRAPPC14, SLC18A2, VCP, ANKRD6, ATP13A1, NUDT11, NSUN4, MAP4K2, PROX2, HSPA9, MIX23, PCDHAC1, EXOC4, MSN, CDK14, PADI4, PHF7, ITFG1, CCAR2, SCGB3A2, CMAS,
SH2D7, CASTOR2, BACE1, SLCO3A1, SET, PRKRA, BLTP3A, KCNJ14, COPS5, IDH3G, ATP8A2, LONP2, CSK, FAM184A, PARP4, AMN1, NAF1, IFT46, KCNK7, ACACA, USP14, CPA3, ORAI1, PRORP, RUFY4,
ICMT, LGALS1, PCBP4, IQCJ, ENSA, LYST, PSMD2, PDCL3, ANKH, VPS52, PTGES3, HSPA4L, TNS1, ZIC3, LDHD, SUMO1, GNL2, CDAN1, TBX6, RUFY2, ANKRD55, ZNF426, MSANTD4, MGA, HIF1A,
MRPL11, SCG5, HSPE1, MAN1B1, RAB11FIP5, SEC23A, DDC, MKKS, EHD3, PREB, NOP58, ASB5, ABRAXAS2, STIP1, ZUP1, GJD2, CLSTN3, PUSL1, ARFGEF1, NAALADL2, RFX7, TMEM126A, FCGR1A, PRSS21, LNPK,
BIRC6, GRK2, CDH22, KRT15, MCAM, ZDHHC20, ADAMTS6, DENND1B, MINPP1, CIDEB, FARSA, RIOX2, GIP, DECR2, PSME3IP1, RRAGB, EXOSC10, NAA30, ABT1, HCRTR1, PDGFRL, GRIP2, PFDN1, TNFSF8, SLC35E3,
MRPL21, AKR7A2, EIF3I, EMC10, CDH20, NDUFS3, RHBDD1, TAB1, PAFAH1B3, VPS18, TIMM21, PNPT1, TPH2, CFAP36, THADA, CLPTM1L, EXOC1, HSP90B1, MLLT11, PFKFB1, SPG7, CD69, OPTN, CAPZB, LEFTY2,
ESRRB, CLUH, LIPH, ACTR10, USP42, GPR174, CAST, CFAP20DC, TMEM273, SERINC3, SNRPD1, PPP1R27, DNAJA2, GABRA1, ZNF648, NDUFB6, ATP6V1G1, UQCR10, ATP5MC1, NRF1, TKT, ANGPTL1, SGPL1, ABRACL, TBXA2R,
TUBGCP3, CYP51A1, ATP8B2, S100A3, SNX5, ADAM20, MZB1, DPP8, INA, ZDHHC17, STX3, EIF4A2, ZSCAN29, ERP44, HPN, TRPC4AP, APOL2, NSUN3, FLT3LG, ADAM2, CHCHD10, WDHD1, BBX, BLK, MEI1,
PIN1, HJURP, NLRP12, CKLF, CSPP1, CDR2, MRPL35, SLC37A4, SNX29, REST, IPO9, RPL37A, TSC22D2, TTC36, LNPEP, CLEC5A, GBF1, ITGB1, ZSWIM8, CEP162, WDR48, TTC38, ASB13, NAA80, UBQLN1,
CREBRF, DHX35, SLX4IP, SCRIB, HAPLN2, GGA3, TRAP1, DEFB116, TRIM16, HPS3, COX6B1, ZNF585A, NEMP1, MPI, MAP2K2, PBDC1, ACACB, RASSF6, GRINA, SYNDIG1, CCAR1, GORAB, CCT8L2, MSH6, OGDHL,
MTPAP, CCT3, ZW10, C8B, PAK1IP1, BRD7, ACBD4, EIF4B, TNFRSF21, COX7A2L, MINAR2, STX18, EDIL3, TXN, ZNF622, CYSLTR1, DDX39A, YWHAZ, CHAF1B, PAWR, PGAP1, CTPS2, EEF1D, TLL1, DBT,
CORIN, RBM41, DYNLRB1, DNM1L, KXD1, NRARP, MRPL34, CTLA4, BMF, GABPB1, SFN, GGPS1, TCF25, FGF1, SERPINI2, ETFB, MRPL19, C4orf46, NBR1, JKAMP, MARK4, TRAM1L1, EPAS1, ARHGAP12, ESR2,
MFAP3L, NHS, TSPAN6, PLA2G6, TMEM39A, SLF1, COL4A6, ATRIP, MRPL4, TMEM250, CCDC126, URGCP, FANCI, PSMD5, RPL26, KIAA1191, EXD1, ADAM21, OR4E2, AP2M1, RPL10, PTPRS, SC5D, NDUFA2, CWF19L2,
LAMTOR3, ADAM28, UBE2D3, SCFD1, CTTN, ITSN2, CDK10, SLC39A13, PLOD1, AP3B1, TTC39B, PFKFB2, GATD1, CC2D1B, EOGT, GRM6, CORO1B, APOLD1, ACAT1, POC1B, TMEM216, PDCD6IP, CTHRC1, KANSL1, ZNF397,
LIMK1, DRG2, EMC8, DFFA, RABAC1, MBD5, SLC16A13, HAAO, RAB3GAP2, HIF1AN, DACH1, SIK3, EIF2AK1, ACSF3, SEMA6C, ELAVL3, GEMIN7, MARS2, CNTN1, GREM2, PACSIN1, CLYBL, MIER3, PPP2R2B, IAH1,
PSMA6, APOC2, USP9X, UFD1, ARHGDIG, IL1RN, ANO10, NDUFA1, ROPN1L, SLC9A7, SCRN3, NCKAP1, NFIC, RNASE13, MDGA1

Low expression (546):
COMMD1, QRFP, SP7, AXIN2, POLR1F, TNFSF15, BHLHA9, PARP9, FOXO1, ALPI, IL24, DOCK8, HTR7, WWC1, GLRX2, PODN, C1orf53, CCDC182, PIERCE2, SASH1, ZCCHC8, LLPH, SMARCE1, ATP6V0D2, IL17RD,
TIPE2, CITED2, HYCC1, TRPM8, SP6, OR51A7, PRKD3, PHKG1, ECM2, FABP4, SLC25A45, F11R, SMPX, ORC1, MRTFB, PLXND1, ADRA2A, HLF, ITPRIPL1, BTNL2, CCDC12, RPTN, ZBTB44, LOC100129520, DHX33,
C5orf47, CDKL3, SLC25A30, CHRM4, TUBAL3, SDR42E1, CERS6, GXYLT1, FRMD6, INF2, MFAP4, TNFRSF1A, RAB5B, LY86, LCN12, C8orf74, KIF3B, RAB19, ROR2, ACTN2, XKR7, GCAT, VEGFC, CHRNG, WDR41,
RFX2, HSPG2, ITM2C, ATP23, TP53I11, SERPINA10, ASB9, NFXL1, HOXC5, PTK2B, MAP3K5, BTBD9, DTD2, PHYHIP, H2AC25, C2orf81, PCK2, APEX2, RLBP1, PI15, ATXN1, KLHL28, TMEM247, SYCP1, RAPGEFL1,
TRAF4, FAIM, PIWIL4, C3, CFAP52, FMOD, IZUMO1, MMP2, NIBAN2, SOWAHA, C1orf162, TTLL6, FAM162B, FBP1, ANO9, TMEM37, CPN1, MOGAT1, SERINC2, ISX, LKAAEAR1, SOST, TGIF2, TMEM132D, UBE2W,
GTF2A1, KIF17, CYB5D2, TLR6, TNS4, RBM20, PARD3B, NIPAL1, NASP, ANKAR, HNRNPA2B1, SLK, FHIP1A, CCL20, HEYL, SSMEM1, RBCK1, PLCH2, HOXC10, IQCC, EIF2AK4, PXN, GCK, GGH, DNASE2B,
MYO5C, FTSJ1, GAPDHS, SLCO4C1, ZHX2, FBXO22, PRX, THBS1, H2AZ2, LIPN, TRDN, IFT43, THAP2, GAS7, COXFA4L3, B4GALT2, KDF1, PLAT, ZNF14, CYRIA, DDX50, DIRAS2, PGBDF, CREB3L2, GFI1,
BRME1, GPR88, CDK19, TEX55, PPP1R26, FAP, GCC2, SLC15A2, RBP1, OBSCN, PRSS58, AP3S1, OPTC, HHEX, MEI4, DZIP1L, CPLX4, CCDC9B, RGS14, NPPC, CTXN1, STKLD1, FAABTP, ADRB2, CYP1B1,
PSIP1, DDN, FAF1, NEUROD2, DMRTA1, FADD, BSPRY, OOSP2, RNF182, CPNE2, TMIE, KLF3, AEBP1, HAL, SSTR4, NUDT9, PROKR2, SLC4A11, SLC30A2, PTN, TGM1, ERRFI1, STARD8, OR6B1, RALY,
MAGI2, MANBAL, ARL13B, HRH3, LARP4B, CLEC6A, SEC16B, TSPO2, TMEM215, TIGD5, MPZL2, PRAG1, PTGIS, TMEM88, VASN, CETN2, FOXR1, EDNRB, SUGCT, THRSP, TMEM150B, CD28, ATAD5, BRWD3, TERT,
PAPOLA, FOXC1, CREB3L4, MEF2D, LAMC3, RGS19, NXNL2, WDR73, TRRAP, ALS2CL, CD7, TRIM54, KCNMB2, KCNS2, JAG1, CALML4, SEC14L2, CEP41, RAP2B, LIPI, CMTM7, HIP1, SNX4, ABCA9, EGR1,
ERMAP, MEF2A, LIMD2, AMDHD2, CYTH1, SHB, ACP3, THAP7, RAB32, SLC17A5, CCDC80, LRRC26, IL25, ORMDL3, MTX1, ING4, TAAR6, PCDHGA12, AMBRA1, ARHGEF26, CFAP126, CAPN5, GYPC, PTGR1, CTDNEP1,
OR4K1, RSPH6A, MAIP1, LOC100505478, SPIN1, TNNT1, BCL9L, CIMIP2B, JARID2, KRT34, OPA1, MTA2, RNF220, CRB2, NPL, SH3BP5, DNAJB11, RAMP3, KRT7, AUNIP, PRDM16, RAB39A, HEBP1, RNASE10, CLPSL2,
RDH16, SLC16A7, SLC26A11, CSRNP2, NAB2, KCNIP2, KRT39, HOXB9, DHRS3, SIL1, TIAM2, SOX30, ELOVL4, IGFBP4, CCHCR1, PI16, TPK1, PDE7B, ZC3HAV1, LUM, ACSS1, NKAIN3, SORCS2, HYLS1, ADGB,
TRAPPC2, FOXP3, GATB, SIGLEC10, INPP5D, DYNLRB2, SLC4A10, MIER2, MTMR2, ARFRP1, DNAH8, FNDC3B, SYNGR4, GABRA2, ACTL6B, IFT57, TTC9B, SUMO2, SLC30A1, SPATA6, NMRK1, LRRC2, ABR, ITIH2, WDR62,
POU4F2, FBXL5, RUNX1T1, SLC34A2, PPDPF, ATL2, LY96, STAT5A, RNF133, SPATA19, SAMD4B, B9D1, WWC2, NR4A1, ZNF322, TDRD3, ZNF22, CDC42SE2, ZNF282, CYP4A22, SMO, PLPP6, POGK, ABHD16B, NR2F1,
C1orf146, PRKCG, ATP6V0E2, BFSP2, UBQLN3, RAB5IF, CBLL1, ALOX5AP, SMARCAD1, SRRM4, KIN, UNC13C, STOX1, LCP2, MAGEB18, ALG10, CNBP, THBS2, CASKIN2, TBC1D10A, TATDN1, HMX2, DRC5, SCAMP4, MIOX,
CCDC106, DELE1, ITK, MNS1, KCNK6, SLC25A14, EFNA3, SERPINA6, PAPSS2, ITGA5, C3orf70, MEGF10, GCM2, XYLB, FOSL2, NAPA, CDC42SE1, MEGF6, NRN1L, CELF2, DMAP1, TMEM144, FAM131A, UBA7, GGT6,
PRXL2A, POLR3C, RFC4, HTR4, SIGLECL1, GADD45G, CFAP53, F10, VANGL1, TP53RK, OTOP1, MID1, SPATA2L, IL17B, CD37, TAAR2, TRPV4, IL17RA, PLCB2, STON1, NPR3, CACNB4, NPTX1, REEP4, AP3M2,
SPOP, MFAP1, CATSPERD, NPR1, XPOT, PCDHGA6, DUSP28, CFAP54, OSMR, COL5A1, PWWP2A, SMIM3, DRP2, MCOLN2, CACNA1D, CD6, CRTC2, VWDE, OR4D5, FETUB, XPR1, ZNF287, PCDHGB2, RGS20, CHTF8,
SUN1, NEURL1B, CALHM4, SMIM19, GTF3C4, SUGT1, FBXL20, SPDYA, SPAG8, FAM161B, ATF7IP2, NAT14, APBB1IP, TSSK4, MED25, GSTK1, TTLL3, ESS2, TNFSF12, PNRC2, CORO1A, CCDC60, CLRN1, NHERF4, CDX4,
ZNF567, TMEM86A, DDX27, TAS2R39, MYOC, CBX4, CLDN8, NANS, PRRG1, SALL1, IL27, GMEB2, TIFAB, ASTN2, CRLF1, CLN6, SF3B3, MEP1A, MYLK4, DUOXA2, TXLNB
